# glycine catabolic process

Organism: Pseudomonas aeruginosa PAO1
Source: Gene Ontology annotations
Aspect: biological process
Evidence codes: IEA electronic annotation; IMP mutant phenotype

The chemical reactions and pathways resulting in the breakdown of glycine.

Genes annotated directly (1):
- PA2449 (transcriptional regulator): involved in, IMP PMID:27303730

Genes annotated directly: involved in, IEA (4):
- gcvT2 (glycine cleavage system protein T2)
- gcvP1 (glycine dehydrogenase)
- gcvP2 (glycine dehydrogenase)
- gcvT

Further genes annotated to more specific terms (3):
- PA4796 (hypothetical protein)
- gcvH2 (glycine cleavage system protein H)
- gcvH1 (glycine cleavage system protein H)

Identifier: GO:0006546
Synonyms: glycine breakdown; glycine catabolism; glycine degradation
Parent terms: is a glycine metabolic process; is a amino acid catabolic process; is a proteinogenic amino acid catabolic process
Child terms with annotated genes: glycine decarboxylation via glycine cleavage system (6)
